Set: autophagy
Species: Homo sapiens
Database: Harmonizome dataset GO Biological Process Annotations 2015
Description: The process in which cells digest parts of their own cytoplasm; allows for both recycling of macromolecular constituents under conditions of cellular stress and remodeling the intracellular structure for cell differentiation. (Gene Ontology, GO_0006914)
Link: http://amigo.geneontology.org/amigo/term/GO:0006914
Set type: biological process

Genes (115):
RNF41, ELAPOR1, USP10, ATG4B, ILRUN, ATG2B, RGS19, AMBRA1, VPS51, TMEM208, LRRK2, NHLRC1, TRAPPC8, ATG9A, ATG10, MAP1LC3C, TBC1D25, TECPR1, PINK1, SQSTM1, ZKSCAN3, FIS1, ATG14, SIRT2, GABARAPL2,
WDR45B, CLN3, ANXA7, ATG12, SRPX, TMEM59, MAP1LC3B, BECN2, NPC1, ABL1, S100A9, RAB33B, GABARAP, PIK3R4, RNF185, ARSA, ATG5, BNIP1, WIPI2, OPTN, XBP1, HDAC6, CISD2, FNBP1L, PARK7,
WDR45, LAMP1, UVRAG, IFI16, ATG7, BECN1, PIK3CB, GABARAPL1, HAP1, TBC1D17, RAB12, DAP, TM9SF1, LIX1L, S100A8, WIPI1, PRKN, EI24, SUPT20H, EVA1A, DRAM1, ATG4D, ATG4A, TFEB, ACBD5,
SPATA18, VMP1, FBXO7, RAB24, PRKAA2, USP13, PIK3C3, FOXO1, ATG2A, FUNDC1, ITGB4, IRGM, SESN2, TBC1D5, EPG5, USP30, CLEC16A, WDFY3, PTPN22, PRKAA1, MAP1LC3A, TOLLIP, STK11, RAB1B, MARK2,
ULK3, MAP1LC3B2, C9orf72, ATG3, NBR1, BNIP3, TECPR2, RUBCN, ATG4C, RAB1A, MFN2, ARSB, FUNDC2, MAP1S, TMEM74
